Organism: Danio rerio
Source: Gene Ontology annotations
Aspect: biological process
Evidence codes: IBA biological aspect of ancestor

Genes annotated directly (3):
- nhp2 (NHP2 ribonucleoprotein homolog (yeast)): involved in, IBA
- dkc1 (dyskerin pseudouridine synthase 1): involved in, IBA
- nop10 (NOP10 ribonucleoprotein homolog (yeast)): involved in, IBA

GO term: snRNA pseudouridine synthesis
The intramolecular conversion of uridine to pseudouridine in an snRNA molecule.
Identifier: GO:0031120
Parent terms: is a pseudouridine synthesis; is a snRNA modification
